GO term: regulation of cell size
Species: Arabidopsis thaliana
Database: Gene Ontology annotations
Description: Any process that modulates the size of a cell.
Identifier: GO:0008361
Synonyms: cell size control
Parent terms: is a regulation of cellular component size
Child terms with annotated genes: cell volume homeostasis (4); negative regulation of cell size (1); positive regulation of cell size (4); regulation of cell diameter (1); regulation of extent of cell growth (1)
Aspect: biological process
Evidence codes: IEA electronic annotation; IGI genetic interaction; IMP mutant phenotype

Genes annotated directly (16):
- CCS52A2 (cell cycle switch protein 52 A2): acts upstream of or within, IMP PMID:22873486
- GRP-3 (glycine-rich protein 3): acts upstream of or within, IMP PMID:26939065
- SPL15 (squamosa promoter binding protein-like 15): acts upstream of or within, IMP PMID:19211679
- SUP (C2H2 and C2HC zinc fingers superfamily protein): acts upstream of or within, IMP PMID:20980362
- SDG21 (SET domain group 21): acts upstream of or within, IMP PMID:23204429
- AT5G42350 (Galactose oxidase/kelch repeat superfamily protein): acts upstream of or within, IMP PMID:23475998
- ASF1B (anti- silencing function 1b): acts upstream of or within, IMP PMID:21251110 | involved in, IEA
- ERMO2 (Sec23/Sec24 protein transport family protein): acts upstream of or within, IMP PMID:25315606
- ATAF2 (NAC (No Apical Meristem) domain transcriptional regulator superfamily protein): acts upstream of or within, IMP PMID:16115070
- ABCB19 (ATP binding cassette subfamily B19): acts upstream of or within, IMP PMID:15908594 | involved in, IEA
- ABCB13 (P-glycoprotein 13): involved in, IEA
- ABCB1 (ATP binding cassette subfamily B1): acts upstream of or within, IMP PMID:15908594 | involved in, IEA
- SGA2 (ASF1 like histone chaperone): acts upstream of or within, IMP PMID:21251110 | involved in, IEA
- TCP9 (TCP family transcription factor): acts upstream of or within, IGI with TCP20 PMID:22718775
- TCP20 (TEOSINTE BRANCHED 1, cycloidea, PCF (TCP)-domain family protein 20): acts upstream of or within, IGI with TCP9 PMID:22718775
- GTL1 (GT-2-like 1): acts upstream of or within, IMP PMID:19717615

Further genes annotated to more specific terms (11):
ABP1 ACLA-1 AT5G46220 AT5G62290 BON1 IDA MAPKKK7 NAC036 PKL SHB1 WAK2
